microRNA set: response to hydrostatic pressure (GO:0051599)
Species: Rattus norvegicus
Database: miEAA, GO Annotations indirect mature

microRNAs (1):
rno-miR-29b-3p
